PKP3 (Homo sapiens): relations recorded in curated interaction databases

PKP3 interacts with AHSP (BioGRID) [PMID 33961781]; ANLN (BioGRID) [PMID 31586073]; APEX1 (BioGRID) [PMID 28986522]; ARMC8 (IntAct/BioGRID) [PMID 30482882]; B3GALNT1 (IntAct/BioGRID) [PMID 26186194, 28514442]; BTF3 (BioGRID) [PMID 33644029]; C10orf88 (BioGRID) [PMID 33961781]; C18orf21 (BioGRID) [PMID 33961781]; C9orf72 (IntAct) [PMID 29950492]; CCDC51 (IntAct/BioGRID) [PMID 26186194, 28514442, 33961781]; CCDC8 (BioGRID) [PMID 24711643]; CCDC82 (IntAct/BioGRID) [PMID 28514442]; CCNYL1 (IntAct/BioGRID) [PMID 28514442]; CCR1 (BioGRID) [PMID 33961781]; CDC42 (BioGRID) [PMID 31871319]; CDH1 (BioGRID) [PMID 25468996]; CDK15 (IntAct/BioGRID) [PMID 28514442, 33961781]; CDK5RAP2 (BioGRID) [PMID 29162697]; CFAP210 (IntAct/BioGRID) [PMID 28514442]; CFTR (IntAct) [PMID 29924966]; CHMP4B (BioGRID) [PMID 31586073]; CIDEA (BioGRID) [PMID 26186194]; CIT (BioGRID) [PMID 31586073]; CLTC (IntAct/BioGRID) [PMID 26496610]; CPLX3 (IntAct/BioGRID) [PMID 28514442, 33961781].
PKP3 interacts with CTNNA3 (IntAct) [PMID 23136403, 30482882]; CTNNB1 (BioGRID) [PMID 27684187]; DDX24 (BioGRID) [PMID 35864588]; DOLPP1 (BioGRID) [PMID 26186194, 33961781]; DSC1 (BIND/BioGRID/HPRD) [PMID 12707304]; DSC2 (BIND/BioGRID/HPRD) [PMID 12707304]; DSC3 (BIND/BioGRID/HPRD) [PMID 12707304]; DSG1 (BIND/BioGRID/HPRD) [PMID 12707304]; DSG2 (BIND/BioGRID/HPRD) [PMID 12707304]; DSG3 (BIND/BioGRID/HPRD) [PMID 12707304]; DSP (BIND/BioGRID) [PMID 12707304]; DTX2 (BioGRID) [PMID 35198878]; DVL2 (BioGRID) [PMID 36398662]; DYM (BioGRID) [PMID 33961781]; ECT2 (BioGRID) [PMID 31586073]; EED (BioGRID) [PMID 24457600]; EFTUD2 (BioGRID) [PMID 28515276]; EGFR (BioGRID) [PMID 25754235]; ELMOD1 (IntAct/BioGRID) [PMID 26186194, 28514442]; ESR1 (BioGRID) [PMID 33731348]; ESR2 (IntAct) [PMID 21182203]; FBXL4 (IntAct/BioGRID) [PMID 28514442]; FBXW7 (BioGRID) [PMID 33658012]; FCF1 (IntAct/BioGRID) [PMID 28514442, 33961781]; FNDC5 (BioGRID) [PMID 33961781].
PKP3 interacts with FOXP2 (IntAct/BioGRID) [PMID 28514442]; FSCN1 (BioGRID) [PMID 31298480]; FXR1 (BioGRID) [PMID 34416901]; GDF5 (IntAct/BioGRID) [PMID 28514442, 33961781]; GFAP (IntAct) [PMID 32814053]; GOT1 (BioGRID) [PMID 33961781]; GPBP1 (IntAct/BioGRID) [PMID 28514442, 33961781]; GTSE1 (IntAct/BioGRID) [PMID 26496610]; H4C1 (BioGRID) [PMID 30804502]; H4C11 (BioGRID) [PMID 30804502]; H4C12 (BioGRID) [PMID 30804502]; H4C13 (BioGRID) [PMID 30804502]; H4C14 (BioGRID) [PMID 30804502]; H4C15 (BioGRID) [PMID 30804502]; H4C16 (BioGRID) [PMID 30804502]; H4C2 (BioGRID) [PMID 30804502]; H4C3 (BioGRID) [PMID 30804502]; H4C4 (BioGRID) [PMID 30804502]; H4C5 (BioGRID) [PMID 30804502]; H4C6 (BioGRID) [PMID 30804502]; H4C8 (BioGRID) [PMID 30804502]; H4C9 (BioGRID) [PMID 30804502]; HCCS (BIND) [PMID 12707304]; HDAC2 (BioGRID) [PMID 30737378]; HDAC6 (BioGRID) [PMID 35676659].
PKP3 interacts with HNRNPL (BioGRID) [PMID 28611215]; HRAS (BioGRID) [PMID 30442766]; IL31RA (IntAct/BioGRID) [PMID 28514442, 33961781]; INS (BioGRID) [PMID 32457219]; IQUB (IntAct/BioGRID) [PMID 32296183]; JUP (BIND/BioGRID) [PMID 12707304]; KIF14 (BioGRID) [PMID 31586073]; KIF20A (BioGRID) [PMID 31586073]; KIF3A (IntAct/BioGRID) [PMID 28514442, 33961781]; KRAS (BioGRID) [PMID 30442766]; KRT18 (BIND/BioGRID) [PMID 12707304]; LACC1 (IntAct/BioGRID) [PMID 26186194, 28514442, 33961781]; LMNA (BioGRID) [PMID 32344865]; MAP1LC3B (BioGRID) [PMID 33545068]; MAPK14 (IntAct/BioGRID) [PMID 31980649]; MAPK9 (IntAct/BioGRID) [PMID 26186194, 28514442, 33961781]; MAPRE1 (BioGRID) [PMID 29162697]; MAS1 (IntAct/BioGRID) [PMID 28514442, 33961781]; MAST3 (IntAct/BioGRID) [PMID 25852190]; MATR3 (IntAct/BioGRID) [PMID 26496610]; MAU2 (BioGRID) [PMID 31010829]; MBNL1 (BioGRID) [PMID 33961781]; MCM7 (IntAct) [PMID 23764002]; MED12 (BioGRID) [PMID 27684187]; MTMR4 (BioGRID) [PMID 28675297].
PKP3 interacts with NIPBL (BioGRID) [PMID 31010829]; NPM1 (BioGRID) [PMID 30532072]; NPSR1 (BioGRID) [PMID 33961781]; NRAS (BioGRID) [PMID 30442766]; NSMAF (IntAct/BioGRID) [PMID 28514442]; NUP35 (BioGRID) [PMID 32344865]; OAZ3 (IntAct/BioGRID) [PMID 28514442, 33961781]; OR2A4 (BioGRID) [PMID 33961781]; PDE4DIP (IntAct/BioGRID) [PMID 28514442, 33961781]; PDP1 (BioGRID) [PMID 33961781]; PIAS1 (BioGRID) [PMID 34537242]; PIGT (BioGRID) [PMID 33961781]; PINK1 (BioGRID) [PMID 33961781]; PML (BioGRID) [PMID 30532072]; PPP1CC (BioGRID) [PMID 30344098]; PPP2R2B (BioGRID) [PMID 33961781]; PRKD1 (IntAct/BioGRID) [PMID 31980649]; PTDSS1 (BioGRID) [PMID 33961781]; RAC2 (BioGRID) [PMID 31871319]; RARA (BioGRID) [PMID 30532072]; RBM24 (IntAct/BioGRID) [PMID 26186194, 28514442, 33961781]; RBM8A (IntAct/BioGRID) [PMID 26496610]; RHOBTB2 (IntAct/BioGRID) [PMID 28514442]; RND2 (BioGRID) [PMID 31871319]; RNF113A (BioGRID) [PMID 35819319].
PKP3 interacts with RNF31 (BioGRID) [PMID 27545878]; RPA1 (BioGRID) [PMID 24332808]; RPA2 (BioGRID) [PMID 24332808]; RPA3 (BioGRID) [PMID 24332808]; RPS13 (BIND) [PMID 12707304]; SEC16A (IntAct/BioGRID) [PMID 26496610]; SFN (IntAct/BioGRID) [PMID 15778465]; SGO2 (IntAct/BioGRID) [PMID 26186194, 28514442, 33961781]; SH3KBP1 (BioGRID) [PMID 19531213]; SMAD4 (BioGRID) [PMID 31932471]; SMARCD1 (IntAct/BioGRID) [PMID 26186194, 28514442, 33961781]; SNW1 (IntAct/BioGRID) [PMID 20467437]; SOX2 (BioGRID) [PMID 34732716]; SRRT (BioGRID) [PMID 33961781]; SRSF5 (BIND) [PMID 12707304]; SSUH2 (BioGRID) [PMID 33961781]; ST6GALNAC3 (IntAct/BioGRID) [PMID 26186194, 28514442]; ST6GALNAC6 (BioGRID) [PMID 33961781]; STX17 (BioGRID) [PMID 33961781]; SYT16 (IntAct/BioGRID) [PMID 28514442]; TIFAB (IntAct) [PMID 32101751]; TRIM25 (BioGRID) [PMID 29117863]; TRIP4 (BioGRID) [PMID 27684187]; URI1 (BioGRID) [PMID 27780869]; USP53 (BioGRID) [PMID 35654790].
PKP3 interacts with WAPL (BioGRID) [PMID 31010829]; WDR5 (BioGRID) [PMID 33022573]; XPO1 (BioGRID) [PMID 26673895]; ZBTB38 (BioGRID) [PMID 29490077]; ZC3HC1 (BioGRID) [PMID 33961781]; ZFYVE21 (BioGRID) [PMID 20890123]; ZRANB1 (BioGRID) [PMID 35944360].